Organism: Caenorhabditis elegans
Source: WormEnrichr library Coexpression Predicted GO Biological Process 2018
Set type: genes predicted for the term from their co-expression with genes already linked to it

Genes (200):
aat-5, abt-2, abts-3, ace-2, acy-2, acy-3, aex-3, amt-3, avr-14, avr-15, bug-1, cab-1, cal-4, camt-1, cca-1, ccb-1, cccp-1, cdka-1, ceh-18, cfi-1, cha-1, cho-1, ckk-1, ckr-2, clip-1,
cpna-4, cpna-5, cwp-5, daf-37, daf-5, dgk-1, dkf-2, dlk-1, dop-1, dop-2, dop-3, dop-5, dyc-1, dyn-1, eat-4, eat-6, egl-10, egl-19, egl-2, egl-21, egl-3, egl-8, F10E7.9, F21D12.3, F54C9.7,
fbxl-1, flp-1, flp-18, frm-3, gap-1, gar-1, gar-2, gar-3, gbb-1, gbb-2, gcy-12, gcy-15, gcy-28, glc-3, glr-3, glr-5, gnrr-4, gon-1, gpa-2, gpa-3, gpa-7, gpcp-1, grk-2, hda-4, hif-1,
hlh-11, hlh-30, ida-1, ist-1, jnk-1, jph-1, K09E9.4, kcc-2, kcnl-2, kin-1, kin-2, kin-29, klu-1, klu-2, let-756, lgc-30, lgc-39, lgc-46, lgc-50, lgc-56, lgc-58, lin-14, lin-2, M03C11.1, madd-4,
madf-9, marc-5, mca-3, mec-1, mec-4, mef-2, mgl-2, mgl-3, mrp-1, mrp-2, nac-3, nca-2, ncr-1, ncx-4, nep-2, nhr-6, nkb-1, nkb-3, nlg-1, nlp-14, npr-28, npr-3, odr-3, olrn-1, pde-1,
pde-3, pde-4, pde-6, pdfr-1, pept-3, pgp-10, pkc-1, plc-1, ptl-1, qui-1, rab-3, rbf-1, rga-6, rig-6, rimb-1, saeg-1, sbt-1, scd-2, sem-4, slo-1, slo-2, snf-3, snt-1, snt-3, snt-4,
snt-5, sta-1, sulp-1, syd-1, tag-180, tank-1, tat-2, tax-6, tbc-16, tbc-8, tmc-1, tom-1, tpa-1, trk-1, trp-1, trp-2, twk-17, twk-39, twk-7, twk-8, tyra-3, ubc-17, ubc-21, unc-10, unc-103,
unc-104, unc-13, unc-14, unc-16, unc-17, unc-18, unc-2, unc-31, unc-36, unc-41, unc-43, unc-49, unc-53, unc-58, unc-64, unc-7, unc-73, unc-77, unc-79, unc-80, unc-82, unc-9, Y70G10A.3, Y92H12A.2, zfh-2

Gene set: cellular calcium ion homeostasis (GO:0006874)
